Organism: Saccharomyces cerevisiae
Source: YeastEnrichr library GO Biological Process 2018
Set type: genes annotated to a Gene Ontology biological process

Genes (11):
SNO2, THI13, SNO3, THI5, THI11, THI6, THI21, THI4, THI20, THI12, THI22

Gene list: thiamine biosynthetic process (GO:0009228)
